Organism: Homo sapiens
Source: Enrichr library PFOCR Pathways 2023
Set type: genes read from a pathway figure of a published paper
Resource: https://pfocr.wikipathways.org/

Genes (9):
PRR7, PIF1, PRR9, ABI3, TF, PRR5, TRF, TPR, MYC

Gene set: PMC7475247 F1
Study: PMC7475247
